Organism: Homo sapiens
Source: Enrichr library Rummagene signatures
Set type: gene sets mined from supplementary tables of open-access papers
Resource: https://rummagene.com/

Labelled down (234):
ABCA6, ABCA9, ACTL6A, ADTRP, AHCY, AP3D1, APOM, ARF6, ARPC1B, ARRB1, ASL, ATP11A, ATP5IF1, ATP5MC2, ATPSCKMT, ATXN1, AUP1, BCCIP, BCL2, BCL2L13, BRCC3, BST2, CBR4, CCDC86, CCDC88A,
CCDC90B, CCNB1IP1, CD5, CDC42, CDC42SE1, CDK14, CELSR1, CKAP4, CKLF, CLASRP, CLIC1, CLNK, CLPTM1, CNPY4, COG4, COL9A2, COPS6, COQ5, CRADD, CREB3L2, CRYZ, CSTF3, CTLA4, DBI, DFFB,
DLC1, DVL2, ECHS1, ECI1, EDF1, EHD3, EIF3I, ELOVL6, ENTPD5, EPS8L2, ERP29, ESYT1, FASTKD1, FGR, FILIP1L, FLAD1, FLNA, FMOD, FOXP1, FSCN1, FUS, FXR2, GAB1, GANAB, GART,
GAS2L1, GATAD2A, GATD3, GCDH, GDF7, GGA3, GLIPR2, GLT8D1, GRPEL1, GTF3C6, HADHA, HECTD3, HIBCH, HIVEP2, HNRNPC, HNRNPCL1, HNRNPCL2, HNRNPCL4, HNRNPF, HPF1, HS3ST1, HSD17B10, HSD17B4, ICMT, IL24,
INTS13, INTS15, ISCU, ITPA, KANK1, KATNBL1, KCNK5, KCNN4, KIAA0040, KPNB1, KRT10, LAMTOR2, LEF1, LMAN2, LMAN2L, LRRC14, LY6E, LYRM1, MARCKS, MCM5, MCOLN2, MEA1, METTL8, MKKS, MPI,
MRPL3, MRPL40, MTAP, MYDGF, NCF4, NCKIPSD, NCOR2, NDRG3, NDUFA10, NDUFA8, NDUFAF1, NDUFB8, NEK3, NENF, NFATC1, NFE2, NLN, NME1, NMI, PARP1, PCMT1, PCYT2, PEBP1, PFKP, PGGHG,
PHB2, PHF6, PIGR, PITPNM2, PLD1, PMAIP1, PPP1CC, PRIMPOL, PRKCB, PRMT1, PRPS2, PRPSAP1, PRXL2B, PSMB6, PSMC5, PSMD4, PSMD8, PTPN12, RAB10, RAB27B, RANGRF, RASGRF1, REPIN1, RESF1, RETREG3,
RFXANK, RMI2, RNF135, ROR1, RPA1, RPS9, RRAS2, RXFP1, SANBR, SCFD2, SCRN3, SELPLG, SERINC5, SFMBT1, SGPP1, SH3BP5, SHMT2, SIAH1, SIVA1, SKAP1, SLC25A20, SMARCE1, SMYD4, SNX18, SPATS2,
SPNS1, STEAP3, STOML2, STON2, STYXL1, TAF6, TAGLN2, TBC1D22A, TBCK, TCF3, TCF4, TEAD2, TESC, TFB1M, TIMMDC1, TLK1, TOR3A, TRAPPC12, TRAPPC2L, TRIM6, TUBB6, TWF2, UBE2D2, UBE2F, UGCG,
UROD, USP1, VOPP1, VPS45, WHRN, XPR1, YME1L1, ZBP1, ZC4H2

Gene list: PMC9099323-44229 2022 5 MOESM1 ESM.xlsx-Overlap Down-regulated DEGs-295 Unique DEGs In GSE8835 GSE24739 And GSE39411
Study: PMC9099323, GSE8835, GSE24739, GSE39411
